Organism: Homo sapiens
Source: Enrichr library Virus-Host PPI P-HIPSTer 2020
Set type: human proteins that interact, or are predicted to interact, with a virus or viral protein
Resource: http://phipster.org/

Genes (132):
ITGA10, CD302, CD72, KLRB1, THBD, STAT3, ULBP3, PRG3, ASGR1, CLEC10A, SFTPA1, CLEC3A, CLEC7A, CD248, KLRF1, HLA-DMA, CLEC18A, STAT1, SFTPD, HLA-DRB3, CLEC1A, ULBP2, REG4, YWHAE, CLEC17A,
HLA-H, MRC1, COLEC10, CLEC18C, REG1B, CLEC9A, LY75, SFTPA2, HLA-F, YWHAB, DGCR2, ASGR2, ULBP1, CLEC3B, ACAN, BAG3, APP, CD1C, VCAM1, CLEC5A, CLEC4G, MYOM1, YWHAH, PSMD4, CLEC1B,
YWHAZ, PABPC1, CLEC12A, KLRG1, CLEC4F, CD209, HLA-E, CD69, MRC2, ICOSLG, CLEC4C, IGFN1, ATM, CD93, PKD1L2, HLA-A, KLRC2, HFE, CLEC2D, NCAN, CLEC4A, CD1E, HLA-DQA1, MBL2, FCGRT,
REG3A, CSNK2A1, KLRC1, CLEC6A, CLEC4M, HLA-G, KLRC3, CD207, YWHAG, CLEC2B, KLRF2, TAPBPL, HLA-C, PF4, PRG2, RAET1L, KLRK1, ENO1, TNR, FN1, COLEC12, PLA2R1, GRB2, CLEC11A, PKD1,
HLA-DRB1, CCL15, HSPA5, REG3G, CLEC4D, FCER2, SELE, B2M, SRC, ITGA4, KLRG2, CLEC4E, YWHAQ, VWF, OLR1, CLEC2A, BCAN, CLEC2L, HLA-B, COL14A1, CLEC14A, REG1A, SFN, HLA-DRA, PKD1L3,
MR1, SELL, VCAN, CLEC12B, A8MT79, COLEC11, KLRD1

Gene set: Vaccinia virus Ankara EEV membrane glycoprotein
